microRNA set: Heatr6
Species: Mus musculus
Database: miEAA, NPInter mature

microRNAs (4):
mmu-miR-135b-5p, mmu-miR-1224-5p, mmu-miR-154-5p, mmu-miR-135a-5p
